Organism: Candidozyma auris
Source: Gene Ontology annotations
Aspect: biological process
Evidence codes: IEA electronic annotation

Genes annotated directly (1):
- B9J08_000002: acts upstream of or within, IEA

GO term: heme import across plasma membrane
The directed movement of heme from outside of a cell, across the plasma membrane and into the cytosol.
Identifier: GO:1904334
Parent terms: is a heme transmembrane transport; is a iron ion import across plasma membrane; is a heme import into cell
